# GO0051938 l glutamate import

Organism: Homo sapiens
Source: miEAA, miRWalk GO mature

microRNAs (9):
- hsa-let-7b-5p
- hsa-miR-106b-5p
- hsa-miR-124-3p
- hsa-miR-16-5p
- hsa-miR-17-5p
- hsa-miR-26b-5p
- hsa-miR-324-5p
- hsa-miR-335-5p
- hsa-miR-421
